cellular response to metal ion
Escherichia coli K-12, Gene Ontology annotations

Any process that results in a change in state or activity of a cell (in terms of movement, secretion, enzyme production, gene expression, etc.) as a result of a metal ion stimulus.

Identifier: GO:0071248
Synonyms: cellular response to metal
Parent terms: is a response to metal ion; is a cellular response to chemical stimulus
Child terms with annotated genes: cellular response to potassium ion (1); cellular response to cadmium ion (3); cellular response to cesium ion (1); cellular response to copper ion (2); cellular response to iron ion (4); cellular response to lead ion (1); cellular response to magnesium ion (3); cellular response to manganese ion (1); cellular response to mercury ion (2); cellular response to nickel ion (1); cellular response to selenium ion (1); cellular response to silver ion (2); cellular response to zinc ion (2)
Aspect: biological process
Evidence codes: IDA direct assay

Genes annotated directly (1):
- nadR (DNA-binding transcriptional repressor/NMN adenylyltransferase NadR): involved in, IDA PMID:10464228

Further genes annotated to more specific terms (21):
argT, borD, copA, cusS, fecE, fepC, fhuC, ftnA, glpF, gshA, kdpD, kup, mgrB, mgtA, mntS, nfeF, sodA, ychH, ygiW, zinT, zraS
